# liposarcoma

Organism: Homo sapiens
Source: Harmonizome dataset GeneRIF Biological Term Annotations
Set type: biological term
Association: gene-biological term associations from literature-supported statements describing functions of genes
Measurement: association by literature curation

A malignant lipomatous neoplasm that arises in fat cells in deep soft tissue retroperitoneum.. A malignant tumor derived from primitive or embryonal lipoblastic cells. It may be composed of well-differentiated fat cells or may be dedifferentiated: myxoid (LIPOSARCOMA, MYXOID), round-celled, or pleomorphic, usually in association with a rich network of capillaries. Recurrences are common and dedifferentiated liposarcomas metastasize to the lungs or serosal surfaces. (From Dorland, 27th ed; Stedman, 25th ed)|A usually painless malignant tumor that arises from adipose tissue. Microscopically, it may contain a spectrum of neoplastic adipocytes ranging from lipoblasts to pleomorphic malignant adipocytes. Representative morphologic variants include: well differentiated, dedifferentiated, pleomorphic, and myxoid/round cell liposarcoma. The metastatic potential is higher in less differentiated tumors. (Experimental Factor Ontology, EFO_0000569)

Genes (30):
ABCB1 CDK11B PPARG FUS EWSR1 CDK4 CTAG1B ZIC1 TOP2A DDR2 PLAG1 CALR DDIT3 CTNNB1 SERPINE1 ATP2A2 MIR143 MDM2 CDH1 CDKN2A FRS2 SDC1 CEBPA TP53 MIR486-1
ABCG2 SYT1 STAT6 CREB3L2 JUN
